microRNA set: Regulation of signaling by NODAL
Species: Homo sapiens
Database: miEAA, miRPathDB Reactome mature

microRNAs (2):
hsa-miR-6800-5p, hsa-miR-6802-5p
